# peb-1 (FLYWCH-type zinc finger-containing protein peb-1)

Organism: Caenorhabditis elegans
Source: TFLink, small- and large-scale evidence

Targets (12):
alg-5 bet-2 his-1 his-3 myo-2 myrf-1 myrf-2 puf-9 rpl-11.2 rsd-3 snrp-40.1 zfp-1
